Organism: Mus musculus
Source: miEAA, GO Annotations indirect mature

microRNAs (13):
- mmu-miR-466o-3p
- mmu-miR-340-5p
- mmu-miR-1b-5p
- mmu-miR-7b-5p
- mmu-miR-466b-3p
- mmu-miR-466c-3p
- mmu-miR-466m-3p
- mmu-miR-466p-3p
- mmu-miR-3082-5p
- mmu-miR-1956
- mmu-miR-466i-3p
- mmu-miR-362-3p
- mmu-miR-329-3p

microRNA set: magnesium:sodium antiporter activity (GO:0061768)
